Set: Acute lymphocytic leukemia
Species: Homo sapiens
Database: Enrichr library DisGeNET
Set type: genes associated with a disease
Resource: https://www.disgenet.org

Genes (905):
CASP8, ANXA2, SCLY, EPOR, SLC27A4, NNMT, BLVRB, FCGRT, MSH3, CDKN1B, AMN, NEUROD1, AP5Z1, MTAP, HAL, DLL1, GNA15, IGFBP1, ETV6, ANXA6, A2ML1, ABCC3, RAP1GDS1, CCND1, THPO,
POTEF, CD1D, RIN2, RIMS2, PIP4K2A, LMO1, RUNX1T1, MIR126, MAP3K12, NOTCH3, SAI1, LEP, ENG, SLC29A2, ARID5B, TRA, DNER, CSF3R, MAPT, ZBTB7A, AFF2, YY1, UHMK1, ADAMTSL5, ZEB1-AS1,
IL3, GGTLC3, GGTLC5P, CAT, SPHK2, IFNG, CDH11, AUTS2, BMP6, CD40, ZNF296, MIR499A, BCL10, FANCC, CEACAM7, SLC19A1, SOCS1, RBM45, CD69, MPO, VDR, NLRP2, PSMA5, HIC1, THY1,
EPO, IL10, ACTG1, ALK, FOXM1, DAZAP1, PVR, FKBP5, IL24, CCL18, GSTM1, PDE1A, CXCR4, MOGS, PTPRC, MSLN, TNFSF8, ARID1A, MDM2, EVPL, NUP214, EGF, TAT, GAPDH, NRP1,
RBPJ, SOD2, LINC01194, TAL1, EBI3, XRCC3, FH, SIAH2, BCL11A, NBN, MIR99A, HMGB1P5, S100A1, DUSP7, WNT2B, FANCL, ITGA4, ITGAM, SLCO6A1, DDR1, NELL1, PTPN11, ELN, RASGRP1, GNB1,
TES, RANBP17, TERF1, ROPN1L, STAT5B, TAC1, AHR, DPYD, TCF7L1, TRIM13, PMAIP1, TCF3, MTOR, NRAS, KLF4, S100A4, TRB, CLEC4D, DCK, CALM2, CDKN1C, BNIP3, IGHV3-69-1, HOXA9, MEIS1,
TBC1D9, NOS1, MTG1, CHEK1, DHX32, CEACAM5, IGHV1-12, RALGAPB, WDTC1, EFNB1, SMYD2, ZAP70, FLT3, VCP, MBD2, WNT5A, NR3C1, OPN1SW, MMP9, JUN, ITGB1, PRH2, HPSE, UCK2, JUNB,
GZMB, ITGAL, ISYNA1, PDGFRB, KLHL1, IL1RN, CFB, LEF1, NFKB1, SYCE1L, JAK2, MAGT1, PTP4A3, PTPRG, LMO2, APAF1, MTR, WBP1L, IFNA1, PIK3CG, SEPTIN4, KITLG, CEACAM4, KIR3DL1, BCL6,
CYBB, FBXL2, MDM4, LRP1, TRABD, PCDH10, MAP2K1, MAP2K7, CTCF, FPGS, CKS2, ATG5, WLS, INSR, HDAC3, PLK4, TMSB4X, AFF4, CBFB, TRD, SMAD7, CYP2B6, NCOR1, SH3GL1, MIR125B1,
LOC102723407, CXADRP1, UCN, MPST, CD5, RB1, JAK1, MTX1, AICDA, IL1B, HLA-DPB1, GGTLC4P, PTEN, JAK3, TPMT, TSPAN16, PBX1, RPL22, TRIM33, STAT1, TOM1, FOS, JUND, TP73, MDK,
PPP1R13L, SLIT2, HFE, ERBB2, MIR125B2, NT5C2, GSTT1, RAB40B, MTRR, IL1A, AKT1, H2AZ1, BUB1, BCRP3, PRDM2, PML, ABCB1, KLRK1, MERTK, SEMA6A, ACKR3, IGFBP2, CD6, GIPC2, SETD2,
WDHD1, HDAC2, ATF3, EPHA1, ABCB5, MIR29B1, PPARA, FUS, HMGB1, ACTB, TOP2A, CREBRF, UBASH3B, TCFL5, LXN, SLX4IP, NSD2, CD79A, MIR29B2, EIF2AK2, B3GAT1, MIR425, NFATC2, CD37, HLA-DQB1,
DDIT3, S100A6, TCOF1, MTHFR, SRSF2, CD22, FAP, ELSPBP1, RMDN2, TYK2, AFF3, LETMD1, CDKN2B-AS1, TWSG1, IGF2BP3, ATP11A, A1CF, KDM3B, CXCL10, MRPL28, MLLT10, ALPI, SUB1, MCL1, NQO1,
CXCL12, ARHGAP24, TMEM132D, ITPA, CD86, BIRC5, TSLP, CD2, KIR2DL1, HLA-DQA1, MLRL, STIL, MIR143, RUNX3, ITGB2, DNMT3A, MAOA, MIR144, GLI3, TRDJ1, CD80, BLNK, FLII, TIMM8A, MIR9-3,
TLX3, RTEL1, CDK6, CXXC5, CALM3, PNN, S100A10, IGH, CD177, PIM1, PTPN6, FBXW7, MIR34A, ASNS, CD52, CD34, SPRED1, STAT3, LHX4, PIK3CD, CEACAM1, MEF2C, EPHX1, HPSE2, ZMYND11,
EWSR1, BTK, DNMT1, AFF1, FLT3LG, HERPUD1, HMOX1, PRF1, MIR223, KNL1, KDR, PBX4, ABCC2, GFI1B, MIR196B, BCL2L11, REN, TSGA10, SPG7, PKLR, PSMB5, MECOM, TET2, STEAP1, SACM1L,
CD38, SCT, MIR196A1, CASP10, DPH1, CD19, BHMT, CIB2, SLC12A9, TYMS, SERPINE1, IRS4, MAPK1, GFI1, IDH1, EFS, SEPTIN5, SOX11, MSI2, RAG1, CDKN2A, NPM1, BIRC2, FKBP4, MXD3,
PNP, SPRY1, TCF12, IL18R1, SORL1, CASP2, SYK, DDX51, TLR4, BAX, CD47, PRKAA1, CSF1R, TLE1, MAP3K10, MSTO1, MPG, ATM, CCND2, PPR1, CAVIN3, CNTNAP1, ATF7IP, FOLH1, LMNA,
MIR17, HPRT1, NEU3, PRKAA2, PECAM1, SOX4, RUNX1, PAX5, TCF4, KAT2B, XPO1, CRHR1, IGL, TRG, ABCC4, MSH2, NCAM1, SPAG9, AKR1B1, AVEN, CD7, WNT10B, KRT7, CEBPE, FGF2,
PDE3B, MIR9-2, LCK, ESR1, VPREB1, WT1, TOP1, RFC1, CTCFL, CCN2, FCRL1, NR1I3, RBBP4, ZFP36L2, IGF2BP1, FADS1, IGFBP7, MIR34B, DDC, GART, APRT, BCL2L1, HOXD4, LPA, ZBTB16,
VEGFA, EPHB4, SHMT1, MBL2, EMCN, BIRC6, NKX3-1, CBLB, CCAR2, SIX6, ADA, CD27, CDKN2B, CTNNB1, CSF2, BCRP2, PRPS1, SNORD116@, SNAP91, CASC3, HIF1A, TLE3, HLX, CD28, BMP4,
CYP2E1, KIR3DL2, MIR146A, IGF1R, CMPK2, SMARCA1, CREB1, CEP72, TRGV3, FUT4, HLA-C, MME, CD48, MSC, PGP, LGALS3, LIPA, TRBV20OR9-2, ROR1, PLAAT4, MOS, CTLA4, CASP3, TLE4, STAT5A,
CYFIP1, CBS, MVP, ATIC, HOXA@, IRS1, IAPP, PRKAR1A, ATN1, CCL2, CDX2, SOCS3, IDH2, BCL2, CD72, ICAM1, PRRT2, MIR155, ABCB4, COX8A, SPIDR, ERCC1, MLLT3, PCDHA@, IFNA13,
CALM1, TERT, ALL1, CCR9, ENDOU, MLXIP, FLT1, CEACAM8, CYP1A1, FER, TIMP2, CD33, SCD, TSC1, MIR100, TNFSF13B, CCNA1, NXT1, MIR2909, CYP3A5, IL4, JMJD1C, ASPM, MSR1, MIR1290,
KIT, TRDD3, PIGL, WT1-AS, CYP2D6, DLEU7, COL18A1, LBR, MIR181A1, TRIM24, MS4A1, BCL11B, GFER, UGT1A1, GATA3, EXOSC6, COLEC10, CD59, PTPA, CDK4, CDK2, OPRK1, FMN2, HOXA10, GGT1,
FCGR2B, TCF7L2, MIR424, BAG4, C3, CBL, TWIST2, USP33, GDF10, CD14, AURKA, CDR3, EBP, CRYZ, CYP3A4, TNFRSF8, ABL1, ABCG2, CFLAR, NOS3, GSTM2, BLID, IL6, ZC4H2, TP53,
MIR22, PDLIM5, SMARCB1, SALL4, MYLIP, LTB, SLC29A1, INPP5D, ZFP36L1, GATA1, CBFA2T3, MIR128-2, TRBC1, SLCO1B1, CDKN1A, HSPB1, HLA-DRB1, IL7R, LYL1, ATF4, TNFSF10, CSN2, MLH1, NOTCH1, MIR181A2,
GSTP1, DKK3, ZNF382, BMI1, TARP, HDAC7, CR1, SST, CSF1, SPP1, STMN1, PIK3CB, KRAS, BRINP1, TNFRSF9, MTTP, PRKCB, S100A9, PRDX2, G6PD, CD79B, CD1A, MIR335, KLRC4-KLRK1, TNF,
CD160, SLA, NUDT15, FGFR4, CIB1, CRLF2, GLS, FOSB, NGFR, ASPG, GYPA, TGFB1, TRBV16, SLC25A1, TACR1, GSTK1, CD58, CST3, MYB, PROM1, SIRT1, WNT7A, KAT2A, XRCC5, CD55,
ZEB2, CASR, CEACAM3, PRAME, TUBB, MEF2D, MMP1, FAS, IGF2, BAALC, KMT2C, SOAT1, BTG1, IL11, CREBBP, MIR221, TBL1XR1, HTC2, AURKB, HDAC5, PSG2, FGFR1, TRGC1, NR0B2, IL16,
CSF3, PSMB6, PMEL, DPP4, PLEKHG2, BCR, CD83, UNG, IL15, HDAC4, RPSA, FHIT, CRKL, MAP3K20, DHFR, FOXO3, HSPA4, FOXP1, SLC3A2, KAT6A, SNX2, NOS2, CXCL8, SF3B1, NMU,
ADAMTSL4, SH2B3, EIF3A, IGF1, PTPRA, CCL25, RARA, KCNH2, ABCC5, S100B, FLI1, P2RY8, ABCC1, IL3RA, CASP8AP2, CLEC12A, HSPA5, CXADR, IL2, PDGFRA, MYC, HDAC9, TAL2, CALCA, FIP1L1,
NAT1, YWHAE, PLK1, RASSF1, ATR, PRDM9, NAT2, CCR7, B2M, SPI1, CKS1B, KRT20, IGHV3OR16-7, LONP1, MTHFD1, CD44, PRRC1, MARCKSL1, HMGA2, PAFAH1B1, TRDC, UHRF1, SPARC, SSBP2, IRF1,
FANCB, GGH, SGCE, TFR2, ASPA, ENO2, PIM2, EZH2, PICALM, GPER1, ANPEP, CD70, MLLT1, DCC, PPP1R13B, IFNB1, PLAT, HLA-A, ASIP, TLE2, MIRLET7B, MIR203A, CES1, GRIK2, ANXA5,
KMT2A, LYN, HDAC1, ERG, ASRGL1, CEACAM6, LBX1, TYRO3, DERL1, WNT3A, RASSF10, CILK1, GJA8, DLEU1, LOC102724560, GGT2P, FAT1, RAG2, TAM, HRX, ZNF521, SERPINC1, HPGDS, TLX1, SNAP25,
HLF, FN1, IRF3, PTPRO, ADRB2, KDM5A, IGF2BP2, CYP1B1, IL7, EP300, PGF, ASPNAT, CAMP, GEM, EIF5A, IGK, NME1, IKZF1, HMMR, SMARCA4, CD40LG, EBF1, ERCC2, HPR, ZNF384,
PIK3CA, HSP90AA1, PRKAB1, NUDC, TG
